Set: neoplasm
Species: Homo sapiens
Database: Harmonizome dataset HPO Gene-Disease Associations
Description: A benign or malignant tissue growth resulting from uncontrolled cell proliferation. Benign neoplastic cells resemble normal cells without exhibiting significant cytologic atypia, while malignant cells exhibit overt signs such as dysplastic features, atypical mitotic figures, necrosis, nuclear pleomorphism, and anaplasia. Representative examples of benign neoplasms include papillomas, cystadenomas, and lipomas; malignant neoplasms include carcinomas, sarcomas, lymphomas, and leukemias. (Experimental Factor Ontology, EFO_0000616)
Link: http://compbio.charite.de/hpoweb/showterm?id=HP:0002664
Set type: phenotype
Association: gene-phenotype associations by mapping disease genes to disease phenotypes
Measurement: association by data aggregation

Genes (546):
AAGAB, ABCB11, ABCC11, ABCC6, ABL1, ACAN, ACP5, ACTG2, ACVRL1, ADA, AIP, AKT1, ALAD, ALK, ALX3, ALX4, ANTXR2, AP2S1, APC, AR, ARAF, ARHGAP26, ARHGEF12, ARMC5, ASCC1,
ASCL1, ASPSCR1, ASXL1, ATM, ATP7A, ATR, ATRX, AXIN1, AXIN2, B3GALT6, BAP1, BAX, BCL2, BCL3, BCL6, BCR, BDNF, BIRC3, BLM, BLNK, BMPER, BMPR1A, BRAF, BRCA1, BRCA2,
BRIP1, BTK, BUB1, BUB1B, BUB3, CALR, CARD14, CASP10, CASP8, CBFB, CBL, CC2D2A, CCBE1, CCDC6, CCND1, CD19, CD27, CD79A, CD79B, CD81, CDC73, CDH1, CDK11B, CDK4, CDKN1A,
CDKN1B, CDKN1C, CDKN2A, CDKN2B, CDKN2C, CDKN2D, CEACAM5, CEBPA, CEP57, CES1, CHD7, CHEK2, CHRNG, COL11A2, COL14A1, COL18A1, COL1A1, COL2A1, COL4A5, COL5A1, COL5A2, COL7A1, CR2, CREB1, CREBBP,
CRKL, CSF3R, CTC1, CTHRC1, CTNNB1, CTSA, CTSC, CXCR4, CYLD, CYP1A1, CYP27A1, DCC, DCLRE1C, DDB2, DDIT3, DELEC1, DHCR24, DHCR7, DHH, DICER1, DIS3L2, DKC1, DLEC1, DNASE1L3, DOCK8,
DPM1, ECE1, ECM1, EDN3, EDNRB, EGFR, EIF2AK4, ELANE, ELK1, ENG, EP300, EPCAM, EPHX1, ERBB2, ERCC3, ERCC4, ERCC6, ESCO2, ETV1, ETV6, EVC, EVC2, EWSR1, EXT1, EXT2,
EYA1, FAH, FANCA, FANCB, FANCC, FANCD2, FANCE, FANCF, FANCG, FANCI, FANCL, FANCM, FAT4, FCN3, FERMT1, FGFR2, FGFR3, FH, FLCN, FLNA, FLT3, FLT4, FN1, FOXC2, FOXI1,
FOXO1, FOXO4, FOXP1, FUS, FUZ, G6PC1, GABRD, GATA1, GATA2, GATA4, GBA1, GDF2, GDNF, GFI1, GFI1B, GJB2, GJB3, GJB4, GJB6, GLI3, GMPS, GNA11, GNAQ, GNAS, GNPTAB,
GOLGA5, GPC3, GPC4, GPC6, GPR143, GREM1, H19, HACE1, HAX1, HBB, HDAC4, HFE, HLA-DRB1, HMBS, HMGA2, HNF1A, HOXD13, HPGD, HRAS, HSPG2, ICOS, IDH1, IDH2, IGF2, IGF2R,
IGHM, IGHV4-34, IGLL1, IKBKG, IL2RG, IL7R, ING1, INPP5E, IRF1, IRF4, ITK, ITS, JAG1, JAK2, KARS1, KAT6B, KCNAB2, KCNJ10, KCNQ1OT1, KDR, KIF11, KIF1B, KIT, KLF6, KLHDC8B,
KLLN, KMT2A, KRAS, KRT1, KRT10, KRT14, KRT16, KRT17, KRT5, KRT6A, KRT6B, KRT9, L1CAM, L2HGDH, LEMD3, LIG4, LIN28B, LIPA, LMNA, LMX1B, LPP, LRBA, LRRC8A, LRRFIP2, LYL1,
LZTS1, MAGT1, MALT1, MAMLD1, MAP3K1, MAP3K8, MAPK1, MBTPS2, MC1R, MCC, MCF2, MCM4, MDM2, MEN1, MET, MGAT2, MINPP1, MITF, MLF1, MLH1, MLH3, MLLT10, MMP1, MN1, MNX1,
MPL, MS4A1, MSH2, MSH6, MSR1, MT-CO1, MT-CO2, MT-CO3, MT-ND1, MT-ND4, MT-ND5, MT-ND6, MT-TF, MT-TH, MT-TK, MT-TL1, MT-TP, MT-TQ, MT-TS1, MT-TS2, MT-TW, MTAP, MTM1, MUTYH, MVK,
MYB, MYC, MYCN, MYD88, MYH8, NBEAL2, NBN, NCOA4, NDP, NF1, NF2, NFIX, NFKB2, NHP2, NME1, NOD2, NOP10, NOTCH1, NOTCH3, NPM1, NR0B1, NR4A2, NR4A3, NR5A1, NRAS,
NRTN, NSD1, NSD3, NSUN2, NTRK1, NUP214, OCA2, OCRL, OFD1, OGG1, PALB2, PAX3, PAX7, PBX1, PCM1, PDGFB, PDGFRA, PDGFRB, PDGFRL, PHB1, PHF21A, PHOX2B, PICALM, PIEZO2, PIGL,
PIK3CA, PIK3R1, PLAG1, PLCD1, PMS1, PMS2, PNP, POLA1, POLH, POLR1C, POLR1D, PORCN, POT1, POU6F2, PPM1D, PPP2R1B, PRCC, PRDM16, PRF1, PRKAR1A, PRKCA, PRKCD, PRKN, PTCH1, PTCH2,
PTEN, PTH1R, PTPN11, PTPN12, PTPN3, PTPRJ, RAD21, RAD51C, RAD54B, RAD54L, RAF1, RAG1, RAG2, RARA, RASA1, RASSF1, RB1, RB1CC1, RECQL4, RET, RHBDF2, RMRP, RNASEL, RNF139, RNF6,
RPGRIP1L, RPL11, RPL15, RPL26, RPL35A, RPL5, RPS10, RPS14, RPS17, RPS19, RPS24, RPS26, RPS29, RPS7, RTEL1, RUNX1, SBDS, SCN9A, SDHA, SDHAF2, SDHB, SDHC, SDHD, SEC23A, SERPINA1,
SETBP1, SF3B1, SFTPA2, SH2B3, SH2D1A, SH3BP2, SH3GL1, SHOX, SKI, SLC25A13, SLC26A2, SLC26A4, SLC37A4, SLC45A2, SLC49A4, SLC67A1, SLCO2A1, SLX4, SMAD4, SMARCB1, SNAI2, SOS1, SOX10, SOX18, SOX2,
SPINK1, SPRED1, SRD5A3, SRP72, SRY, SSTR5, SSX1, SSX2, STAT3, STK11, STK4, STS, SUFU, TAF15, TAL1, TCF3, TCL1A, TCOF1, TERC, TERT, TET2, TFAP2A, TFE3, TFG, TG,
TGFBR2, THPO, TINF2, TLX1, TMC6, TMC8, TMEM67, TNF, TNFRSF10B, TNFRSF13B, TNFRSF13C, TNFSF12, TOP2A, TP53, TP63, TPBG, TREM2, TREX1, TRIM24, TRIM33, TRIM37, TRPS1, TRPV3, TSC1, TSC2,
TSG101, TWIST1, TYR, TYROBP, UROD, USB1, VAMP7, VANGL1, VANGL2, VHL, WAS, WIPF1, WNT10A, WRAP53, WRN, WT1, WWOX, XGR, XIAP, XPC, ZNF35
